phospholipid transport
Candidozyma auris, Gene Ontology annotations

The directed movement of phospholipids into, out of or within a cell, or between cells, by means of some agent such as a transporter or pore. Phospholipids are any lipids containing phosphoric acid as a mono- or diester.

Identifier: GO:0015914
Parent terms: is a lipid transport; is a organophosphate ester transport
Child terms with annotated genes: phospholipid translocation (1)
Aspect: biological process
Evidence codes: IEA electronic annotation

Genes annotated directly: acts upstream of or within, IEA (10):
- B9J08_000018
- B9J08_000435
- B9J08_002346
- B9J08_004344
- B9J08_004766
- CJI97_000025
- CJI97_000435
- CJI97_001889
- CJI97_004407
- CJI97_004686

Further genes annotated to more specific terms (1):
- B9J08_004364
